# EGF-domain serine xylosyltransferase activity

Organism: Mus musculus
Source: Gene Ontology annotations
Aspect: molecular function
Evidence codes: EXP inferred from experiment; IEA electronic annotation; ISO sequence orthology; ISS sequence or structural similarity

Catalyses the reaction: UDP-alpha-D-xylose + [protein with EGF-like domain]-L-serine = UDP + [protein with EGF-like domain]-3-O-(beta-D-xylosyl)-L-serine.

Genes annotated directly (3):
- Poglut1 (protein O-glucosyltransferase 1): enables, EXP PMID:21949356; IEA; ISO
- Poglut2 (protein O-glucosyltransferase 2): enables, ISS; IEA; ISO
- Poglut3 (protein O-glucosyltransferase 3): enables, ISS; IEA; ISO

Identifier: GO:0140562
Parent terms: is a UDP-xylosyltransferase activity
